Gene set: Short stature
Species: Homo sapiens
Database: Enrichr library DisGeNET
Set type: genes associated with a disease
Resource: https://www.disgenet.org

Genes (749):
SEPTIN9, A2ML1, AAAS, AARS1, AASS, ABCB11, ABCC8, ACAN, ACD, ACP5, ACTB, ADAMTS10, ADAMTS17, ADAMTS2, ADAMTSL2, ADNP, AFF4, AGA, AGL, AHSG, ALDH18A1, ALDH3A2, ALDOA, ALMS1, ALPL,
AMER1, AMPD2, ANK1, ANKLE2, ANKRD11, ANTXR1, AP4E1, AP4S1, AQP2, ARID1A, ARID1B, ARID2, ARL6, ARNT2, ARSL, ARVCF, ARX, ASAH1, ASL, ASPM, ASPNAT, ATM, ATP6V0A2, ATP6V1A, ATP6V1B2,
ATP6V1E1, ATP7A, ATP8A2, ATPAF2, ATR, ATRIP, ATRX, AUTS2, AVPR2, B3GALT6, B4GALT7, BANF1, BAZ1B, BBIP1, BBS1, BBS10, BBS12, BBS2, BBS4, BBS5, BBS7, BBS9, BCOR, BCR, BDNF,
BLM, BMP2, BMPR1B, BPNT2, BRAF, BRCA2, BRF1, BRIP1, BTK, BUB1, BUB1B, BUB3, C1R, C1S, CA2, CA8, CASK, CASP8, CASR, CAV1, CCDC22, CCDC8, CCN6, CCNQ, CD96,
CDC45, CDCA7, CDH3, CDK5RAP2, CDK6, CDKN1C, CDON, CDSN, CENPE, CEP135, CEP152, CEP164, CEP290, CEP57, CEP63, CFAP410, CFAP418, CHCHD10, CHD4, CHD7, CHRNG, CIT, CLCN5, CLCN7, CLIP2,
CLMP, COL11A1, COL11A2, COL1A1, COL1A2, COL27A1, COL2A1, COL3A1, COL5A1, COL5A2, COL6A2, COL7A1, COL9A1, COL9A2, COL9A3, COLEC10, COMT, COX7B, CPAP, CPLANE1, CPLX1, CREBBP, CRKL, CTBP1, CTC1,
CTCF, CTDP1, CTNND2, CTNS, CTSK, CUL4B, CUL7, CWC27, CYB5A, CYP11B1, CYP17A1, CYP19A1, DDHD2, DDOST, DEAF1, DGCR2, DGCR6, DGCR8, DHCR7, DHX30, DIAPH1, DKC1, DLL3, DMD, DMP1,
DMXL2, DNA2, DNAJC21, DNAJC3, DNMT3B, DPH1, DPP6, DUOX2, DUOXA2, DVL3, DYNC2I1, DYNC2LI1, DYNLT2B, EBP, ECEL1, EFL1, EFNB1, EFTUD2, EHHADH, EIF2AK3, EIF2S3, EIF4A3, ELN, EMG1, ENPP1,
EP300, EPG5, ERCC1, ERCC2, ERCC3, ERCC4, ERCC5, ERCC6, ESCO2, ESS2, EXT1, EXT2, EYA1, FAM111A, FAM20C, FANCA, FANCB, FANCC, FANCD2, FANCE, FANCF, FANCG, FANCI, FANCL, FANCM,
FAS, FBN1, FGD1, FGF23, FGFR1, FGFR2, FGFR3, FGFRL1, FIG4, FKBP10, FLCN, FLI1, FLII, FLNA, FLNB, FMR1, FN1, FOXE1, FUCA1, G6PC1, GATA1, GATA4, GBA1, GDF5, GH1,
GHR, GHRHR, GHSR, GJA1, GJB3, GJB4, GJB6, GK, GLA, GLB1, GLE1, GLI2, GLI3, GM2A, GMPPA, GNAS, GNPTAB, GNPTG, GP1BB, GPD1, GPR161, GRHL2, GRIA3, GRM1, GTF2E2,
GTF2H5, GTF2I, GTF2IRD1, GUSB, HBA1, HBA2, HCCS, HCFC1, HDAC4, HDAC6, HDAC8, HELLS, HERC2, HES7, HESX1, HIRA, HMGA2, HMGB3, HNF1B, HNF4A, HNRNPA1, HNRNPA2B1, HNRNPH2, HNRNPU, HOXD13,
HPRT1, HRAS, HSD11B2, HSD17B4, HSPG2, HYAL1, IARS2, IDH1, IDH2, IDS, IDUA, IFIH1, IFITM5, IFT140, IFT172, IFT27, IFT43, IFT52, IFT54, IGBP1, IGF1, IGF1R, IGF2, IHH, IKBKG,
INPP5K, INSR, INVS, IQCB1, IQSEC2, ITGB6, IYD, JMJD1C, KAT6B, KATNIP, KCNJ1, KDM5C, KDM6A, KDSR, KIF14, KIF1C, KIF22, KIFBP, KISS1R, KLF1, KMT2A, KMT2D, KNL1, KRAS, L1CAM,
LAGE3, LAMTOR2, LARGE1, LAS1L, LEMD3, LETM1, LFNG, LHX1, LHX3, LHX4, LIFR, LIG4, LIMK1, LMNA, LMX1B, LONP1, LRP5, LTBP2, LTBP3, LZTFL1, LZTR1, MAD2L2, MAF, MAGEL2, MAP2K1,
MAP2K2, MAP3K7, MAPK1, MARS2, MBD5, MBTPS2, MCM9, MCPH1, MCTP2, MECP2, MED12, MEIS2, MESP2, MFN2, MFSD2A, MGAT2, MIR17HG, MKKS, MKRN3, MKRN3-AS1, MKS1, MLXIPL, MLYCD, MMP13, MMP2,
MMP9, MPL, MPV17, MSMO1, MT-CO1, MT-CO2, MT-CO3, MT-ND1, MT-ND4, MT-ND5, MT-ND6, MT-TF, MT-TH, MT-TK, MT-TL1, MT-TP, MT-TQ, MT-TS1, MT-TS2, MT-TW, MTFMT, MVK, MYH3, MYH8, MYMK,
NAA10, NALCN, NBAS, NBN, NDE1, NDN, NEU1, NF1, NHP2, NIPBL, NKX2-1, NKX2-5, NLRC4, NOG, NOP10, NOTCH2, NOTCH3, NPAP1, NPHP1, NPHP3, NPHP4, NR4A2, NRAS, NRXN3, NSD1,
NSD2, NSUN2, NUP107, OBSL1, OCRL, OFD1, OGDH, ORAI1, OSGEP, OTUD6B, OTX2, P4HB, PALB2, PAM16, PAPSS2, PARN, PAX1, PAX6, PAX8, PCCA, PCCB, PCLO, PCNA, PCNT, PDE11A,
PDE3A, PDE4D, PDE8B, PEX1, PEX10, PEX11B, PEX12, PEX13, PEX14, PEX16, PEX19, PEX2, PEX26, PEX3, PEX5, PEX6, PGAP1, PHC1, PHEX, PHF6, PHKB, PIEZO2, PLEC, PLK4, PLOD2,
PLP1, PNPLA6, POGZ, POLE, POLR3A, POLR3B, POR, PORCN, POU1F1, PPM1D, PPP1CB, PPP1R15B, PQBP1, PREPL, PRKACA, PRKAR1A, PRMT7, PROKR2, PROP1, PTDSS1, PTEN, PTH1R, PTHLH, PTPN11, PTPN22,
PTRH2, PUF60, PWAR1, PWRN1, PYCR2, PYGL, RAB18, RAB23, RAB3GAP1, RAB3GAP2, RAD21, RAD50, RAD51, RAD51C, RAF1, RAI1, RAP1A, RAP1B, RASA2, RB1, RBBP8, RDH11, RECQL4, RERE, RET,
RFC2, RFT1, RFWD3, RIN2, RIPPLY2, RIT1, RNF113A, RNF168, RNU4ATAC, ROBO1, RPL26, RPL35A, RPS17, RPS19, RPS23, RPS28, RPS6KA3, RPS7, RRAS, RREB1, RSPH4A, RSPH9, RSPRY1, RTEL1, RUNX2,
RYR1, SAMD9, SASS6, SATB2, SBDS, SDCCAG8, SDHA, SDHAF1, SDHD, SEC23A, SEC24C, SEC24D, SEC61A1, SELENON, SEMA3E, SEMA5A, SERPINH1, SETD2, SETD5, SF3B4, SH2B1, SHH, SHOC2, SHOX, SHPK,
SHROOM4, SIL1, SIN3A, SIX6, SKIC3, SLC12A1, SLC19A2, SLC25A24, SLC26A2, SLC26A4, SLC29A3, SLC2A1, SLC34A1, SLC34A3, SLC37A4, SLC39A4, SLC39A8, SLC4A1, SLC5A5, SLC6A8, SLC7A7, SLX4, SMAD4, SMARCA4, SMARCAL1,
SMARCB1, SMARCE1, SMC1A, SMC3, SMOC1, SMPD1, SMS, SNHG14, SNORD115-1, SNORD116-1, SNRPB, SNRPN, SON, SOS1, SOS2, SOST, SOX11, SOX2, SOX3, SOX9, SP7, SPARC, SPART, SPRTN, SRCAP,
SRP54, SRY, STAC3, STAT1, STAT3, STIL, STIM1, STRA6, STX16, SUCLA2, SUMF1, TAF13, TAF6, TBC1D20, TBCE, TBL1XR1, TBL2, TBX1, TBX15, TBX22, TBX3, TBX4, TCTN3, TECPR2, TERC,
TERT, TFAP2A, TG, TGDS, TGFB3, TINF2, TMCO1, TMEM165, TNFRSF11A, TNFRSF11B, TNNI2, TNNT3, TP53RK, TP63, TPM2, TPO, TPRKB, TRAIP, TRAPPC11, TRH, TRIM32, TRIM37, TRIP13, TRMT10A, TRPS1,
TRPV4, TSHR, TTC21B, TTC8, TTI2, TUBB2B, TUBGCP4, TUBGCP6, TWIST1, UBA5, UBE2T, UBR1, UFD1, UROC1, UROS, USB1, USP9X, VAC14, VCP, VDR, VLDLR, VPS13B, VPS53, WASHC4, WASHC5,
WDPCP, WDR11, WDR19, WDR62, WDR73, WDR81, WNT1, WNT4, WNT7A, WRAP53, WRN, WT1, XRCC2, XRCC4, XYLT1, YME1L1, ZBTB16, ZBTB18, ZBTB20, ZBTB24, ZMPSTE24, ZNF148, ZNF592, ZNF81
